# neurexin family protein binding

Organism: Xenopus tropicalis
Source: Gene Ontology annotations
Aspect: molecular function
Evidence codes: IBA biological aspect of ancestor; IEA electronic annotation

Binding to a neurexin, a synaptic cell surface protein related to latrotoxin receptor, laminin and agrin. Neurexins act as cell recognition molecules at nerve terminals.

Genes annotated directly (1):
- nlgn3 (neuroligin 3): enables, IEA; IBA

Genes annotated directly: enables, IEA (5):
- nlgn4x (neuroligin 4 X-linked)
- ca11 (carbonic anhydrase XI)
- nlgn2 (neuroligin 2)
- nlgn1 (neuroligin 1)
- ca10 (carbonic anhydrase X)

Genes annotated directly: enables, IBA (5):
LOC100486361 sytl1 sytl2 sytl4 sytl5

Identifier: GO:0042043
Parent terms: is a signaling receptor binding
